# ABalaapaapa

Organism: Caenorhabditis elegans
Source: WormBase anatomy annotations

embryonic cell

Genes expressed here (3):
- egl-18 (Putative transcription factor egl-18): WBPaper00004833
- elt-6 (Transcription factor elt-6): WBPaper00004833
- hcp-3 (Histone H3-like centromeric protein hcp-3): uncertain, WBPaper00005281

Identifier: WBbt:0006401
Parent terms: is a apoptotic cell; is a embryonic cell
